# receptor clustering

Organism: Danio rerio
Source: FishEnrichr library Phenotype GeneRIF Predicted zscore
Set type: genes predicted for the term from their co-expression with genes already linked to it

Genes (94):
actc2, acvrl1, aqp1a.1, aqp8a.1, avpr1aa, bmp10, cav1, cdc14aa, cdh2, cdh5, cldn5a, cmlc1, dll4, dtnba, dusp6, edn1, ednraa, egfl7, elovl4b, epas1b, erg, esama, etsrp, flt1, gapdh,
gas6, gata4, gata5, gja10b, gna12a, gpib, guca1ab.1, guca1c, heg1, hs3st3l, hspa12b, hspb11, hspb7, il6st, inaa, itga5, jam3b, kank2, kcnh6a, kdr, kdrl, klf6a, lrrc39, macf1a, mcamb,
mef2ca, msna, msrb3, mustn1b, mylk3, myo18ab, myo1cb, myo1ea, ndrg1b, nkx2-5, nme2a, notch1b, nppb, opn1lw1, opn1sw2, opn4.1, pgk1, popdc2, ppp2r3a, prnpa, rbm24a, rbp3, rho, rhol, rnf207b,
rock2a, sele, sema6d, socs3a, sox18, styxl2, tbx20, tbx5a, tek, tgfb2, tgfb3, tie1, tmem88a, tnfrsf1a, tnnt2a, trim63a, trpv4, vdac2, zeb1b
